triglyceride biosynthetic process
Homo sapiens, Harmonizome dataset GO Biological Process Annotations 2015

The chemical reactions and pathways resulting in the formation of a triglyceride, any triester of glycerol. (Gene Ontology, GO_0019432)

Link: http://amigo.geneontology.org/amigo/term/GO:0019432
Set type: biological process

Genes (42):
ACACA, ACLY, ACSL1, ACSL4, ACSL5, ACSL6, AGPAT1, AGPAT2, AGPAT3, AGPAT4, AGPAT5, DGAT1, DGAT2, ELOVL1, ELOVL2, ELOVL3, ELOVL4, ELOVL5, ELOVL6, ELOVL7, FASN, GK, GPAM, GPAT2, GPAT3,
GPAT4, GPD1, GPD1L, HSD17B12, LCLAT1, LPCAT1, LPCAT4, LPIN1, LPIN2, LPIN3, LPL, MOGAT1, MOGAT2, MOGAT3, PNPLA3, SLC25A1, TECR
